Highly expressed in iPSC
Homo sapiens, miEAA, Cellular miRNAome Highly expressed mature

microRNAs (8):
- hsa-miR-21-5p
- hsa-miR-10b-5p
- hsa-miR-302d-3p
- hsa-miR-302b-3p
- hsa-miR-92a-3p
- hsa-miR-302a-5p
- hsa-miR-10a-5p
- hsa-miR-103a-3p
